aspartic-type endopeptidase inhibitor activity (GO:0019828)
Mus musculus, miEAA, GO Annotations indirect mature

microRNAs (9):
- mmu-miR-148a-3p
- mmu-miR-149-5p
- mmu-miR-223-3p
- mmu-miR-301b-3p
- mmu-miR-340-5p
- mmu-miR-425-5p
- mmu-miR-494-3p
- mmu-miR-758-3p
- mmu-miR-9-5p
